protein C inhibitor-PLAT complex
Canis lupus familiaris, Gene Ontology annotations

A heterodimeric protein complex that contains protein C inhibitor (SERPINA5) and tissue-type plasminogen activator (PLAT); formation of the complex inhibits the serine protease activity of tissue-type plasminogen activator.

Identifier: GO:0036026
Synonyms: PCI-PLAT complex; plasma serine protease inhibitor-PLAT complex; protein C inhibitor-tissue-type plasminogen activator complex; protein C inhibitor-tPA complex; serpin A5-PLAT complex; SERPINA5-PLAT complex
Parent terms: is a serine protease inhibitor complex
Aspect: cellular component
Evidence codes: IEA electronic annotation

Genes annotated directly (1):
- SERPINA5 (serpin family A member 5): part of, IEA
